CDK2 (cyclin dependent kinase 2)
Homo sapiens, KEA3, Cheng.PPI library

Content: binding partners compiled by Cheng and colleagues

Interacting proteins (119):
- ACKR4 (atypical chemokine receptor 4)
- ATIC (5-aminoimidazole-4-carboxamide ribonucleotide formyltransferase/IMP cyclohydrolase)
- BCL2 (BCL2 apoptosis regulator)
- BRCA1 (BRCA1 DNA repair associated)
- BRCA2 (BRCA2 DNA repair associated)
- BTBD2 (BTB domain containing 2)
- CASP4 (caspase 4)
- CCNA1 (cyclin A1)
- CCNA2 (cyclin A2)
- CCNB2 (cyclin B2)
- CCNB3 (cyclin B3)
- CCND1 (cyclin D1)
- CCND2 (cyclin D2)
- CCNE2 (cyclin E2)
- CCNH (cyclin H)
- CCNK (cyclin K)
- CCP110 (centriolar coiled-coil protein 110)
- CDC25A (cell division cycle 25A)
- CDC25B (cell division cycle 25B)
- CDC37 (cell division cycle 37, HSP90 cochaperone)
- CDC6 (cell division cycle 6)
- CDC7 (cell division cycle 7)
- CDK15 (cyclin dependent kinase 15)
- CDK20 (cyclin dependent kinase 20)
- CDK2AP1 (cyclin dependent kinase 2 associated protein 1)
- CDK7 (cyclin dependent kinase 7)
- CDKN1A (cyclin dependent kinase inhibitor 1A)
- CDKN1B (cyclin dependent kinase inhibitor 1B)
- CDKN3 (cyclin dependent kinase inhibitor 3)
- CDT1 (chromatin licensing and DNA replication factor 1)
- CDX2 (caudal type homeobox 2)
- CEBPA (CCAAT enhancer binding protein alpha)
- CHAF1A (chromatin assembly factor 1 subunit A)
- CHAF1B (chromatin assembly factor 1 subunit B)
- CKS1B (CDC28 protein kinase regulatory subunit 1B)
- CNKSR2 (connector enhancer of kinase suppressor of Ras 2)
- CNOT7 (CCR4-NOT transcription complex subunit 7)
- COIL (coilin)
- EIPR1 (EARP complex and GARP complex interacting protein 1)
- EP300 (EP300 lysine acetyltransferase)
- EPB41 (erythrocyte membrane protein band 4.1)
- FABP5 (fatty acid binding protein 5)
- FBL (fibrillarin rRNA 2'-O-methyltransferase)
- FEN1 (flap structure-specific endonuclease 1)
- FOXM1 (forkhead box M1)
- FZR1 (fizzy and cell division cycle 20 related 1)
- GOT2 (glutamic-oxaloacetic transaminase 2)
- GSTK1 (glutathione S-transferase kappa 1)
- GSTM2 (glutathione S-transferase mu 2)
- H1-0 (H1.0 linker histone)
- H1-5 (H1.5 linker histone, cluster member)
- HIRA (histone cell cycle regulator)
- ID2 (inhibitor of DNA binding 2)
- ID3 (inhibitor of DNA binding 3)
- IKBKG (inhibitor of nuclear factor kappa B kinase regulatory subunit gamma)
- IL15RA (interleukin 15 receptor subunit alpha)
- LIG1 (DNA ligase 1)
- LYN (LYN proto-oncogene, Src family tyrosine kinase)
- MAPRE2 (microtubule associated protein RP/EB family member 2)
- MCM3 (minichromosome maintenance complex component 3)
- MCM4 (minichromosome maintenance complex component 4)
- MNDA (myeloid cell nuclear differentiation antigen)
- MSN (moesin)
- MTHFD1 (methylenetetrahydrofolate dehydrogenase, cyclohydrolase and formyltetrahydrofolate synthetase 1)
- MTRFR (mitochondrial translation release factor in rescue)
- MYBL2 (MYB proto-oncogene like 2)
- MYH8 (myosin heavy chain 8)
- MYOD1 (myogenic differentiation 1)
- NAA25 (N-alpha-acetyltransferase 25, NatB auxiliary subunit)
- NEDD8 (NEDD8 ubiquitin like modifier)
- NFYA (nuclear transcription factor Y subunit alpha)
- NPDC1 (neural proliferation, differentiation and control 1)
- NPM1 (nucleophosmin 1)
- OGT (O-linked N-acetylglucosamine (GlcNAc) transferase)
- ORC1 (origin recognition complex subunit 1)
- ORC2 (origin recognition complex subunit 2)
- PABPC1 (poly(A) binding protein cytoplasmic 1)
- PCED1A (PC-esterase domain containing 1A)
- PCNA (proliferating cell nuclear antigen)
- PEBP1 (phosphatidylethanolamine binding protein 1)
- PHLDA3 (pleckstrin homology like domain family A member 3)
- PML (PML nuclear body scaffold)
- POLA1 (DNA polymerase alpha 1, catalytic subunit)
- POLD1 (DNA polymerase delta 1, catalytic subunit)
- POLD2 (DNA polymerase delta 2, accessory subunit)
- POLL (DNA polymerase lambda)
- PPM1B (protein phosphatase, Mg2+/Mn2+ dependent 1B)
- PPP1CA (protein phosphatase 1 catalytic subunit alpha)
- PPP1CC (protein phosphatase 1 catalytic subunit gamma)
- PRC1 (protein regulator of cytokinesis 1)
- PRKAR1A (protein kinase cAMP-dependent type I regulatory subunit alpha)
- PRKCH (protein kinase C eta)
- PTHLH (parathyroid hormone like hormone)
- PTMA (prothymosin alpha)
- PTP4A3 (protein tyrosine phosphatase 4A3)
- PTPN2 (protein tyrosine phosphatase non-receptor type 2)
- RADIL (Rap associating with DIL domain)
- RB1 (RB transcriptional corepressor 1)
- RBL1 (RB transcriptional corepressor like 1)
- RBL2 (RB transcriptional corepressor like 2)
- RPS16 (ribosomal protein S16)
- S100A8 (S100 calcium binding protein A8)
- SKP2 (S-phase kinase associated protein 2)
- SMAD3 (SMAD family member 3)
- SORT1 (sortilin 1)
- SPDYA (speedy/RINGO cell cycle regulator family member A)
- TAGLN2 (transgelin 2)
- TBCA (tubulin folding cofactor A)
- TP53 (tumor protein p53)
- TP73 (tumor protein p73)
- TSC22D1 (TSC22 domain family member 1)
- TSPYL2 (TSPY like 2)
- UBE2A (ubiquitin conjugating enzyme E2 A)
- UBE2M (ubiquitin conjugating enzyme E2 M)
- UBTF (upstream binding transcription factor)
- UHRF2 (ubiquitin like with PHD and ring finger domains 2)
- VHL (von Hippel-Lindau tumor suppressor)
- WEE1 (WEE1 G2 checkpoint kinase)
- WRAP73 (WD repeat containing, antisense to TP73)
